Organism: Homo sapiens
Source: DGIdb

Targets (5):
- CCR5 (C-C motif chemokine receptor 5): agonist; GuideToPharmacology
- CCR3 (C-C motif chemokine receptor 3): agonist; GuideToPharmacology
- CCR8 (C-C motif chemokine receptor 8): agonist; GuideToPharmacology
- CCR2 (C-C motif chemokine receptor 2): agonist; GuideToPharmacology
- CCR1 (C-C motif chemokine receptor 1): agonist; GuideToPharmacology

Compound: CCL8
